Organism: Homo sapiens
Source: miEAA, GO Annotations mature

microRNAs (1):
- hsa-miR-26b-5p

microRNA set: negative regulation of interferon-beta production (GO:0032688)
